Trinomys paratus: curated Gene Ontology annotations
Source: UniProt-GOA
Evidence codes: ISS sequence or structural similarity

mitochondrial inner membrane (cellular component, GO:0005743)
- MT-CYB (Cytochrome b): located in, ISS
